# PRMT3 (protein arginine methyltransferase 3)

Organism: Homo sapiens
Source: ChEA3 tissue library, colon
Content: genes co-expressed with the factor in samples of this tissue

Co-expressed genes (300):
ANAPC10, CHAC2, POLR2D, OGFOD1, DUS4L, EEF1E1, E2F6, DCUN1D5, NDC1, PRPF40A, POLE2, IPO11, NAA16, CPSF3, HDAC2, SOCS4, SPRTN, SDAD1, HAUS2, DDX20, NOL11, MTHFD1, PIBF1, TCERG1, ACTL6A,
HSPA9, HNRNPC, SAAL1, MRPL19, EXOSC3, MELK, ZFR, YARS2, METTL5, GPN3, GTF2E1, CPSF4, SBDSP1, RFC5, UTP23, SLC25A15, DHX36, CWC22, OLA1, GCFC2, ZNF507, GLRX2, ADRM1, TIMM8A, TTLL4,
TBC1D31, SNRNP40, SSBP1, ECD, ZW10, CCDC18, TRMT11, ZNF232, ZNHIT6, NSUN2, METTL15, TIGD2, OSGEPL1, RP11-474G23.1, ORC3, PTRH2, PSMD2, NIP7, UBE2C, MIX23, PLRG1, RPA3, NELFCD, MAGOHB, CKS1B,
METAP1, EIF4G2, SUV39H2, NABP2, GTF3C5, PIK3R4, SLF1, RP11-449H3.3, COMMD10, KIAA1586, PTPDC1, MRPS30, TUBGCP5, MTRR, TOP3A, CHLSN, INTS4, BRIX1, SUPT3H, LLPH, GMCL1, ZNF45, NOL8, METTL14, PRKAR1B,
POU2F1, TIGAR, DDX12P, ZNG1F, ACP1, RAD51B, POMK, ERCC8, DR1, ZP3, CACUL1, HEATR1, CDCA3, SDHAF3, NOLC1, GATB, HAUS7, CDKAL1, SARNP, TRNT1, RSBN1L, STOML2, ATF1, JADE3, TBP,
CTC-487M23.8, EIF2B1, MTHFD2L, NUFIP1, UBL4A, PRPF19, RPAP3, DHX15, CDKN3, CCNT2, RHEB, MRPL36, CDADC1, AIMP2, ORC5, FKBP3, ARL6IP6, C1orf52, ZNF786, LSM6, POLR1C, EWSR1, TIMM9, CHCHD6, RPP40,
CCDC134, UBE2T, MRFAP1L1, NDC80, TIMCC, IMMP1L, SRPRB, SPTLC1, MRPL57, TMEM237, ELP4, POLR2K, TTC17, RRM2, OTUD6B, ENOPH1, ZNF346, KPNA1, TMEM69, ELOC, MRPL44, PSMD4, TMX1, POLD2, DFFB,
ASCC1, SNX8, NIF3L1, DPY19L2P3, DYNLT2, ST7L, PUM3, TMEM185B, RNF216, MSL2, IFT46, COA4, TMEM243, DCUN1D1, C10orf95, TMLHE, UBQLN4, NRF1, TBCA, UBA5, ABHD13, PDCL3, FAIM, MCTS1, PEX14,
MAPKAPK3, NUP54, TFB2M, GGCT, MIPEP, POLR2I, C12orf43, ARMCX5, PFDN4, DMAC1, SRFBP1, CCNE2, DUSP12, MORN2, EMC4, ZNF576, POGLUT2, CTPS1, CDK8, MRPS17, DOK7, GDF9, METTL2A, PCID2, ISCA1,
TBPL1, DHX35, ALKBH1, UQCC6, COPS5, NUP62CL, NEIL3, AMMECR1, OTUB1, CLPB, GAR1, UBE3D, GARIN5A, RWDD2B, TMEM70, DCAF4, TRAIP, UBE2E2, BLOC1S2, BCCIP, MTFR2, MFSD8, REXO4, METTL13, EXOSC5,
MED22, NUP42, DTD2, DNAJC19, AK8, SLC29A3, CAAP1, SNAPC2, ZBTB33, ERI2, RAD51, FSAF1, MRPL11, NOL7, VRK2, AIFM2, PSMD10, CDC23, MRPL40, ELK1, LONRF3, FERRY3, PKN2, C11orf98, SYAP1,
RNASEH1, TATDN1, NUDT21, RNF25, ARID4B, AC004980.7, POLR1G, SUZ12, FAM133B, RPL23AP82, POLA2, RP11-196G11.1, HIKESHI, LRRC40, STAM, C1D, PSTK, SEM1, CAMTA1, AL358852.1, MAGOH, GPATCH2L, LRRC24, ALG9, RP11-315D16.2
